Organism: Mus musculus
Source: MSigDB 2026.2.Mm, GO biological process

Members (769):
A1bg, Aanat, Abcc1, Abcc9, Abcg2, Ace, Ache, Actb, Actn2, Actr3, Adcy5, Adcy6, Adcy8, Adgrf1, Adipoq, Adipor1, Adrb2, Adrm1, Afg3l1, Afg3l2, Agap2, Ager, Agt, Agtr1a, Agtr1b,
Agtr2, Agtrap, Ahcyl1, Ahr, Ahsg, Akap6, Akap7, Akap9, Akr1c18, Akt1, Akt2, Akt3, Alas1, Alk, Amigo1, Ang2, Ankrd26, Anxa5, Anxa7, Apc, Aplp1, Apoa1, Apoa2, Apob, Apoe,
App, Appl1, Appl2, Aqp1, Aqp9, Arhgef2, Arpc2, Ass1, Atp1a3, Atp2b1, Atp2b4, Atp5f1a, Atp5po, Atp6v0a2, Atp6v0b, Atp6v0c, Atp6v0d1, Atp6v0e, Atp6v1a, Atp6v1c1, Atp6v1d, Atp6v1f, Atp6v1g1, Atp6v1h, Atrx,
Bace1, Bcar1, Bcar3, Bcl2l1, Bglap, Bglap2, Bglap3, Blm, Blvra, Blvrb, Brca1, C1qtnf12, C1qtnf9, C2cd5, Cacna1a, Cacna1s, Cacna2d1, Cacna2d3, Cacnb1, Camk2a, Camp, Capn10, Car2, Car3, Casp3,
Casp6, Casp7, Casq2, Castor1, Castor2, Cav1, Cav2, Cbs, Ccl2, Ccna2, Cd36, Cdc6, Cdh1, Cdk2, Cdk5, Cdk5r1, Ceacam1, Ceacam2, Cfl1, Cflar, Cftr, Cgas, Chmp5, Chrm1, Chrm2,
Chrm3, Chrm4, Chrm5, Chrna1, Chrna10, Chrna2, Chrna3, Chrna4, Chrna5, Chrna6, Chrna7, Chrna9, Chrnb1, Chrnb2, Chrnb3, Chrnb4, Chrnd, Chrne, Chrng, Cib2, Col6a1, Comt, Cpe, Cpeb1, Cpeb2,
Cps1, Creb1, Crh, Crhbp, Crhr1, Crhr2, Crk, Crkl, Crtc1, Crtc2, Crtc3, Csk, Csrp3, Ctnna1, Ctnnb1, Ctsd, Cul3, Cul5, Cul7, Cyba, Cybb, Cyfip1, Cyp11a1, Cyp11b2, Daxx,
Ddi1, Ddi2, Ddr2, Ddx11, Defb25, Dennd4c, Dhx9, Diaph1, Dmtn, Dnai1, Dnm2, Dpep1, Drd1, Drd2, Drd3, Drd4, Drd5, Dtnbp1, Echdc3, Edn1, Ednra, Eef2k, Egr1, Ehmt2, Eif4ebp1,
Eif4ebp2, Enpp1, Ep300, Epg5, Epha4, Ephb2, Eprs1, Erfe, Errfi1, Esrra, Ezh2, Ezr, Fam114a1, Fancb, Fbn1, Fbp1, Fbxw8, Fcgr2b, Fdx1, Fer, Ffar3, Flna, Folr1, Folr2, Fos,
Foxc2, Foxe1, Foxo1, Foxo3, Foxo4, Fpr2, Fpr3, Fut7, Fyn, G6pc1, Gabra1, Gabrb1, Gabrb2, Gabrb3, Gabrg2, Gata1, Gcg, Gcgr, Gck, Gclc, Gclm, Gdf15, Gh, Ghr, Ghrhr,
Ghsr, Gja1, Gkap1, Glp1r, Glp2r, Gm45837, Gm527, Gna11, Gna14, Gna15, Gnai1, Gnai2, Gnal, Gnao1, Gnaq, Gnas, Gnb5, Gnrhr, Golph3, Got1, Gpam, Gpd1, Gper1, Gpld1, Gpr173,
Gpr21, Grb10, Grb14, Grb2, Gria1, Gria2, Grin2d, Grin3b, Grk2, Grm5, Gsk3a, Gsk3b, Gstm7, Gstp1, Gucy1b1, Hcn1, Hcn2, Hcn3, Hcn4, Hdac2, Hdac8, Hdac9, Hmga1, Hmgcs2, Hnf1a,
Hnrnpd, Hpca, Hras, Hrh1, Hrh3, Hrh4, Hsf1, Hsp90b1, Htr1a, Htr1b, Htr2a, Htr2b, Htr2c, Htr3a, Htr3b, Htr4, Htr6, Htr7, Htt, Icam1, Ide, Ifih1, Ifnb1, Igf1, Igf1r,
Igf2, Igfbp1, Igfbp5, Il18, Il1b, Inhba, Inhbb, Inpp5k, Inppl1, Ins1, Ins2, Insig1, Insig2, Insr, Insrr, Irf1, Irf5, Irs1, Irs2, Irs3, Irs4, Itga4, Itgb3, Itpr1, Itpr2,
Itpr3, Jak1, Jak2, Jak3, Jun, Jund, Jup, Kank1, Kat2b, Kbtbd2, Kcnc2, Kcne1, Kcnq1, Kcnq3, Kdm6a, Klf11, Klf15, Klf16, Klf2, Klf3, Klf4, Klf5, Klhl22, Large1, Larp1,
Lars1, Lcn2, Ldoc1, Lep, Leprot, Lgmn, Lhcgr, Lmbrd1, Lmnb1, Lncbate10, Lonp1, Lpin1, Lpin2, Lpin3, Lpl, Lrp1, Lrrk2, Ly6a, Ly6c1, Ly6c2, Ly6e, Ly6f, Ly6g, Ly6g2, Ly6g6d,
Ly6g6e, Ly6g6g, Ly6h, Ly6i, Lynx1, Lypd1, Map1b, Map2k1, Map3k5, Map3k7, Mapk1, Mapk3, Mapk8, Mapkap1, Marcks, Mas1, Mat2a, Mavs, Mbd2, Mbd5, Mdm2, Mecp2, Mef2c, Mfn2, Mgarp,
Mir143, Mir150, Mir154, Mir208b, Mir22, Mir23a, Mir24-2, Mir27a, Mir301, Mir3072, Mir369, Mir376a, Mir376b, Mir376c, Mir377, Mir382, Mir409, Mir487b, Mir494, Mir495, Mir496a, Mir539, Mir543, Mir544, Mir654,
Mir666, Mir667, Mrgprh, Mstn, Mtcl2, Mtor, Mtr, Mul1, Mup1, Mup11, Mup2, Mup3, Mup4, Mup5, Myo1c, Myo5a, Mzb1, Nck1, Ncl, Ncoa1, Ncoa2, Ncoa5, Ncstn, Ndel1, Nedd8,
Nfe2l2, Nfkb1, Ngfr, Nherf1, Nkx6-1, Nlrp3, Nod1, Nod2, Nono, Npm1, Nppa, Npr2, Nprl2, Nr1h4, Nr3c2, Nr4a1, Nr4a2, Nr4a3, Nscme3l, Nsmce3, Nucb2, Nucks1, Oas1a, Oas1c, Oas1d,
Oas1e, Oas1f, Oas1h, Oas3, Oaz1, Obp2a, Ogt, Opa1, Oprm1, Orai1, Osbpl8, Otop1, P2rx3, P2rx4, P2rx7, P2ry12, P2ry6, Pak1, Palm, Parp1, Pck1, Pck2, Pcsk9, Pde12, Pde3a,
Pde3b, Pde4d, Pdk2, Pdk4, Pdpk1, Pdx1, Pdxp, Penk, Phip, Pid1, Pik3ca, Pik3cg, Pik3r1, Pik3r2, Pik3r3, Pip4k2a, Pip4k2b, Pip4k2c, Pkd2, Pklr, Pkm, Plcb1, Por, Pou4f2, Pparg,
Ppp1r1b, Ppp1r9b, Ppp3ca, Pqbp1, Prkaa1, Prkaca, Prkar1a, Prkca, Prkcb, Prkcd, Prkci, Prkcq, Prkcz, Prkd1, Prkdc, Prkn, Prmt1, Prmt5, Prnp, Psca, Psen1, Ptafr, Pten, Ptger1, Ptk2,
Ptpn1, Ptpn11, Ptpn2, Ptpn22, Ptpra, Ptpre, Ptprf, Ptprj, Pxn, Rab10, Rab13, Rab31, Rab8a, Rac1, Rad51, Raf1, Rangap1, Rap1a, Rap1b, Rap1gds1, Rapgef1, Rapgef2, Rapgef3, Rarres2, Rasd1,
Rb1, Rbfox2, Rbm4, Rbx1, Recql5, Reg1, Rela, Ren1, Rgs10, Rgs4, Rgs8, Rgs9, Rhoq, Rigi, Riok3, Ripk2, Rnf4, Rnf7, Rock1, Rock2, Rpe65, Rpl23, Rplp0, Rps6kb1, Rps6kb2,
Rptor, Rraga, Rragd, Rtf2, Ryr1, Ryr2, Ryr3, Samtor, Scnn1a, Scnn1b, Scnn1g, Sco1, Selenon, Serpina12, Sesn1, Sesn2, Sesn3, Sgcb, Sgk1, Sh2b2, Shc1, Shmt1, Shoc2, Sik2, Sin3a,
Sirt1, Sirt6, Six1, Slc1a1, Slc1a2, Slc1a3, Slc25a33, Slc25a39, Slc26a3, Slc26a6, Slc27a1, Slc27a4, Slc2a4, Slc2a8, Slc30a10, Slc39a14, Slc6a4, Slc7a5, Slc8a1, Slc8a3, Slc9a1, Slit2, Slurp2, Smarcc1, Snx5,
Snx6, Socs1, Socs2, Socs3, Socs7, Sod1, Sorbs1, Sorbs2, Sorl1, Sos1, Sos2, Sox9, Sp1, Spidr, Src, Srebf1, Srsf3, Srsf5, Ssh1, Stambpl1, Star, Stat3, Stat5a, Stat5b, Stat6,
Stc1, Stim1, Sting1, Stxbp4, Syap1, Syk, Taar1, Tat, Tbc1d4, Tgfb1, Tgm2, Thap4, Thbs1, Tifab, Timeless, Tlr2, Tlr3, Tlr4, Tlr6, Tlr9, Tmem38a, Tmem38b, Tnf, Tnfsf4, Tns2,
Top1, Top2b, Traf2, Trarg1, Trem2, Trex1, Trib3, Trim41, Trim72, Trp53, Trpa1, Trpc1, Trpm4, Trpv1, Tsc2, Tshr, Tyk2, Tyrobp, Ubr1, Ubr2, Uchl3, Ucn2, Ucp2, Umodl1, Uros,
Usf1, Uso1, Vamp2, Vcam1, Vim, Vps35, Vwa2, Wdtc1, Wnt1, Wnt10b, Xbp1, Ywhag, Zbtb7b, Zc3hav1, Zcchc3, Zdhhc7, Zfp106, Zfp36l1, Zfp592

Gene list: GOBP_CELLULAR_RESPONSE_TO_NITROGEN_COMPOUND
cellular response to nitrogen compound
Exact source: GO:1901699
